autosomal recessive nonsyndromic deafness 76
Danio rerio, Alliance of Genome Resources disease annotations

An autosomal recessive nonsyndromic deafness that is characterized by prelingual onset with high frequency, progressive hearing loss and has material basis in mutation in the SYNE4 gene on chromosome 19q13.

Identifier: DOID:0110524
Synonyms: autosomal recessive deafness 76; AUTOSOMAL RECESSIVE NONSYNDROMIC HEARING LOSS 76; DFNB76; SYNE4-RELATED CONDITION; SYNE4-RELATED HEARING LOSS
Parent terms: is a autosomal recessive nonsyndromic deafness
Evidence codes: IEA electronic annotation

Associated genes (1):
- si:ch211-137a8.2 (si:ch211-137a8.2): implicated via orthology, IEA based on SYNE4 (Hsa)
